Organism: Xenopus tropicalis
Source: Alliance of Genome Resources disease annotations
Evidence codes: IEA electronic annotation

Associated genes (1):
- rab3gap2 (RAB3 GTPase activating non-catalytic protein subunit 2): implicated via orthology, IEA based on RAB3GAP2 (Hsa)

Disease: Martsolf syndrome 1
A syndrome characterized by intellectual deficit, congenital cataract, and hypogonadotropic hypogonadism that has material basis in homozygous or compound heterozygous mutation in RAB3GAP2 on chromosome 1q41.
Identifier: DOID:0111586
Synonyms: MARTS1
Parent terms: is a Martsolf Syndrome
